Pathway: guanine and guanosine salvage I
Species: Saccharomyces cerevisiae
Database: YeastCyc, ConsensusPathDB

Genes (2):
- HPT1 (hypoxanthine phosphoribosyltransferase)
- XPT1 (xanthine phosphoribosyltransferase)
